myofibrillar myopathy 1
Homo sapiens, Rat Genome Database disease ontology annotations

A myofibrillar myopathy that has material basis in heterozygous, homozygous, or compound heterozygous mutation in the desmin gene on chromosome 2q35.

Identifier: DOID:0080092
Synonyms: arrhythmogenic right ventricular cardiomyopathy 7; arrhythmogenic right ventricular dysplasia, familial, 7; ARVC7; ARVD7; autosomal recessive limb-girdle muscular dystrophy due to desmin deficiency; autosomal recessive limb-girdle muscular dystrophy type 2R
Parent terms: is a arrhythmogenic right ventricular cardiomyopathy; is a autosomal dominant disease; is a myofibrillar myopathy; is a autosomal recessive limb-girdle muscular dystrophy
Evidence codes: EXP inferred from experiment; IAGP association of genotype and phenotype; IEP expression pattern; ISS sequence or structural similarity

Genes annotated directly (5):
- CHCHD10 (coiled-coil-helix-coiled-coil-helix domain containing 10): IAGP from ClinVar PMID:25741868
- DES (desmin): EXP from CTD PMID:20718792; IAGP from ClinVar; IAGP from OMIM; 45 more
- LDB3 (LIM domain binding 3): ISS from MouseDO
- SFTPC (surfactant protein C): IAGP from ClinVar PMID:25741868
- TTN (titin): IAGP from ClinVar PMID:25741868
